Organism: Canis lupus familiaris
Source: Gene Ontology annotations
Aspect: biological process
Evidence codes: IEA electronic annotation; ISS sequence or structural similarity

Genes annotated directly (3):
- NIPBL (NIPBL cohesin loading factor): involved in, IEA
- CTCF (CCCTC-binding factor): involved in, IEA
- BRD2 (bromodomain containing 2): involved in, ISS; IEA

GO term: chromatin looping
A chromatin organization process that starts with the loading of an extrusion motor (by an SMC family complex) onto the chromatin, followed by chromatin extrusion that stops at loop anchoring sites on the chromosome.
Identifier: GO:0140588
Synonyms: chromatin loop assembly; DNA loop extrusion
Parent terms: is a chromatin organization
